GOBP_ALDOSTERONE_METABOLIC_PROCESS
Mus musculus, MSigDB 2026.2.Mm, GO biological process

aldosterone metabolic process

Exact source: GO:0032341

Members (14):
- Kcnma1 (potassium large conductance calcium-activated channel, subfamily M, alpha member 1)
- Cyp11b2 (cytochrome P450, family 11, subfamily b, polypeptide 2)
- Ednrb (endothelin receptor type B)
- Scnn1b (sodium channel, nonvoltage-gated 1 beta)
- Wnt4 (WNT family member 4)
- Dab2 (disabled 2, mitogen-responsive phosphoprotein)
- Cyp11b1 (cytochrome P450, family 11, subfamily b, polypeptide 1)
- Bmp5 (bone morphogenetic protein 5)
- Bmp2 (bone morphogenetic protein 2)
- Bmp6 (bone morphogenetic protein 6)
- Clcn2 (chloride channel, voltage-sensitive 2)
- Dkk3 (dickkopf WNT signaling pathway inhibitor 3)
- Cacna1h (calcium channel, voltage-dependent, T type, alpha 1H subunit)
- Rest (RE1-silencing transcription factor)
